Organism: Homo sapiens
Source: miEAA, NPInter mature

microRNAs (8):
hsa-miR-1306-3p, hsa-miR-185-3p, hsa-miR-376c-3p, hsa-miR-4306, hsa-miR-4644, hsa-miR-489-3p, hsa-miR-532-3p, hsa-miR-542-3p

microRNA set: CTC-273B12.8
